Amino-acid biosynthesis
Homo sapiens, Human Protein Atlas

Genes (25):
- ALDH18A1 (aldehyde dehydrogenase 18 family member A1)
- OTC (ornithine transcarbamylase)
- PYCR1 (pyrroline-5-carboxylate reductase 1)
- PSPH (phosphoserine phosphatase)
- BCAT2 (branched chain amino acid transaminase 2)
- CTH (cystathionine gamma-lyase)
- ASNS (asparagine synthetase (glutamine-hydrolyzing))
- PYCR2 (pyrroline-5-carboxylate reductase 2)
- ADI1 (acireductone dioxygenase 1)
- PHGDH (phosphoglycerate dehydrogenase)
- BCAT1 (branched chain amino acid transaminase 1)
- CBS (cystathionine beta-synthase)
- PSAT1 (phosphoserine aminotransferase 1)
- GOT1 (glutamic-oxaloacetic transaminase 1)
- MTRR (5-methyltetrahydrofolate-homocysteine methyltransferase reductase)
- ASL (argininosuccinate lyase)
- HAO1 (hydroxyacid oxidase 1)
- ASS1 (argininosuccinate synthase 1)
- ENOPH1 (enolase-phosphatase 1)
- PYCR3 (pyrroline-5-carboxylate reductase 3)
- MTHFD2L (methylenetetrahydrofolate dehydrogenase (NADP+ dependent) 2 like)
- MTR (5-methyltetrahydrofolate-homocysteine methyltransferase)
- APIP (APAF1 interacting protein)
- MRI1 (methylthioribose-1-phosphate isomerase 1)
- ASNSD1 (asparagine synthetase domain containing 1)
